LRRN1
Homo sapiens, miEAA, miRTarBase mature

microRNAs (3):
- hsa-miR-124-3p
- hsa-miR-30a-5p
- hsa-miR-335-5p
